Organism: Homo sapiens
Source: Harmonizome dataset HMDB Metabolites of Enzymes
Set type: metabolite
Association: protein-metabolite associations by manual literature curation
Measurement: association by literature curation

Genes (34):
- APOA1 (apolipoprotein A1)
- APOA4 (apolipoprotein A4)
- APOA5 (apolipoprotein A5)
- APOB (apolipoprotein B)
- APOC3 (apolipoprotein C3)
- APOE (apolipoprotein E)
- CD36 (CD36 molecule (CD36 blood group))
- CEL (carboxyl ester lipase)
- CES1 (carboxylesterase 1)
- CETP (cholesteryl ester transfer protein)
- CPT1A (carnitine palmitoyltransferase 1A)
- CPT1B (carnitine palmitoyltransferase 1B)
- CPT2 (carnitine palmitoyltransferase 2)
- DGAT1 (diacylglycerol O-acyltransferase 1)
- DGAT2 (diacylglycerol O-acyltransferase 2)
- LIPA (lipase A, lysosomal acid type)
- LIPC (lipase C, hepatic type)
- LIPE (lipase E, hormone sensitive type)
- LIPF (lipase F, gastric type)
- LIPG (lipase G, endothelial type)
- LPL (lipoprotein lipase)
- MGLL (monoglyceride lipase)
- MOGAT1 (monoacylglycerol O-acyltransferase 1)
- MOGAT2 (monoacylglycerol O-acyltransferase 2)
- MOGAT3 (monoacylglycerol O-acyltransferase 3)
- MTTP (microsomal triglyceride transfer protein)
- P4HB (prolyl 4-hydroxylase subunit beta)
- PLB1 (phospholipase B1)
- PNLIP (pancreatic lipase)
- PNLIPRP1 (pancreatic lipase related protein 1)
- PNLIPRP2 (pancreatic lipase related protein 2 (gene/pseudogene))
- PNPLA3 (patatin like domain 3, 1-acylglycerol-3-phosphate O-acyltransferase)
- PNPLA4 (patatin like domain 4, phospholipase and triacylglycerol lipase)
- SLC27A1 (solute carrier family 27 member 1)

Gene set: TG(20:4(8Z,11Z,14Z,17Z)/18:1(9Z)/22:5(7Z,10Z,13Z,16Z,19Z))
Link: http://www.hmdb.ca/metabolites/HMDB55588
